16849537-SuppTable3
Homo sapiens, Harmonizome dataset GeneSigDB Published Gene Signatures

Study: PMID:16849537
Link: http://genesigdb.org/genesigdb/signaturedetail.jsp?signatureId=16849537-SuppTable3
Set type: PubMedID
Association: gene-PubMedID associations by PubMedID of publication reporting gene signature
Measurement: association by data aggregation

Genes (327):
CCL2, RHOB, P3H2, REEP1, SC5D, MYO18A, TTN, PTGS1, IL4R, ARHGAP15, OLFML3, VSTM4, EDN3, NEBL, CCN1, GSDME, ID2, HEG1, FBN2, PCDH7, GAS2, AUTS2, SPRY4, IGFBP6, ADAMTS5,
MOXD1, MME, HMGCR, TSPAN8, RHOBTB1, CD9, AKAP12, THBS1, PALM2AKAP2, KLHL41, MSL3, RASL10A, CD44, NRP2, SCN3B, MAP3K5, FMR1, GAD1, MYH9, IGFBP3, CAP1, DKK2, EPHA3, NFASC, FABP5P11,
CCL4, PHLDA1, PCCA, TPM4, BMP5, MORC4, FOXO1, GREM2, SPARCL1, MMP16, WSB2, SNAI2, AQP3, INPP1, GAREM1, MYOD1, SEPTIN6, LRP5, ST3GAL5, NDRG1, SRSF6, TCF7L1, EXPH5, TBC1D8, LOXL2,
ACKR3, CAV1, PEA15, IL27RA, EMP1, MAP1LC3B, PELI1, CIB1, PBK, AP2S1, RADX, ARHGEF6, GPM6B, ZNF395, STK32B, PON2, CARD10, ITPR1, PDP1, FGGY, COL14A1, CADM1, VEGFC, JAK1, SPOCK2,
SMAD1, HDAC5, GRK3, OTULINL, ECM1, TIMP1, TXNDC15, DDAH1, IRS2, CAMK2N1, MSN, PLSCR1, ARL4C, MAP4K4, MARCHF3, TMEFF1, M6PR, S100A13, TBC1D9, KCNN3, MYCN, ACAT2, CDH4, APOBEC3B, MARCKS,
DDIT4, FXYD5, SUPT3H, CSNK1E, ADAM10, ABAT, DICER1, HEBP1, PDGFC, TMEM47, CXCR4, CTSA, MSX2, PGF, POU4F1, YY1, WDR7, MYL1, NRCAM, JUN, MN1, SKP2, ADD1, PRRX1, COBL,
PAX5, COL11A1, HES1, SATB1, TRAM2, VWA5A, DIPK1A, FGF9, MSTN, CSRP1, TCF4, CAV2, COL18A1, PPP1R3D, FGFR4, UGP2, COL5A1, TNS3, NEFM, NELL1, PCSK5, SPATS2L, ADORA1, LARP1, TRIB2,
NR3C1, PSMD8, CREG1, FKBP10, RUBCNL, SOX11, GADD45A, COL6A2, CARHSP1, ATP2A1, ALK, CREM, LTBP1, KLF4, ANK1, LDOC1, ITPKB, LRRN3, KCNS3, SDC2, KCTD12, RGS2, MYOG, INHBA, TMX4,
WBP1L, STATH, E2F5, SULF1, ARRB1, CTSC, NMRK1, PLAU, SERTAD2, EDNRA, ASS1, SF3B5, FZD1, ITM2B, TGFB1I1, CD58, YPEL5, ADAMTS1, LRRC17, TRIL, DCX, PLCB4, DTX4, LASP1, PPFIA4,
DKK1, SCN3A, MICAL2, GALNT10, PRKCA, ABI1, TCF7L2, CLMN, LEPROT, PDGFD, ST6GALNAC5, MAFF, C3orf52, PTPRU, ZFP36L2, NTAN1, ATP2B4, ARID5B, CUL3, AACS, PKIA, FBXO16, PDE4D, MED27, TNIK,
MAP3K9, RAB32, TNNC2, DPY19L1, NID1, COQ8A, HOXA11, PLK2, NCOA4, ERG28, KCNH2, SGK1, PPP1R14B, SOCS2, RWDD3, GPC3, MMD, FST, THEMIS2, DUSP1, ELK3, ID3, SH3BP5, CYBRD1, GAS1,
CCND2, TPBG, GATA2, CTSV, VAV3, LRPAP1, MGAT5, PTPRE, FSCN3, MAP1LC3B2, EPB41L4B, DDA1, NR2F2, ADAM19, DENND2A, OSTF1, SERPINE2, BMP4, NEB, PLAT, ARHGAP29, BBX, CYRIA, NNMT, PXDN,
TGIF1, SDC4, PHACTR2, ANK2, S100A10, PRKAR2B, HPCAL1, MYL11, ACTC1, NUP93, MYOF, SPDL1, MEG3, CTR9, TNFAIP3, JAKMIP2, DUSP4, FAM3C, CHST11, MET, GATM, EYA1, PCDH17, KRT18, PLXNC1,
GLRX, BCHE
